# inositol-1,4,5-trisphosphate 3-kinase activity

Organism: Mus musculus
Source: Gene Ontology annotations
Aspect: molecular function
Evidence codes: IBA biological aspect of ancestor; IDA direct assay; IEA electronic annotation; IMP mutant phenotype; ISO sequence orthology; ISS sequence or structural similarity

Catalysis of the reaction: 1D-myo-inositol 1,4,5-trisphosphate + ATP = 1D-myo-inositol 1,3,4,5-tetrakisphosphate + ADP + H+.

Genes annotated directly (4):
- Itpkc (inositol 1,4,5-trisphosphate 3-kinase C): enables, IDA PMID:14517551; IEA; ISS; ISO
- Ipmk (inositol polyphosphate multikinase): enables, IMP (occurs in epiblast cell; occurs in inner cell mass) PMID:15939867; IBA; IEA; ISO
- Itpka (inositol 1,4,5-trisphosphate 3-kinase A): enables, IEA; ISS; ISO
- Itpkb (inositol 1,4,5-trisphosphate 3-kinase B): enables, IDA PMID:14517551; IMP PMID:15064401; IEA; ISO

Identifier: GO:0008440
Parent terms: is a inositol trisphosphate kinase activity
